Gene set: H3K9me3 Stomach Mucosa
Species: Homo sapiens
Database: Enrichr library Epigenomics Roadmap HM ChIP-seq
Set type: genes marked by a histone modification in a cell type, from ChIP-seq
Resource: http://www.roadmapepigenomics.org/

Genes (36):
- ATOH1 (atonal bHLH transcription factor 1)
- CDC27 (cell division cycle 27)
- DUOX2 (dual oxidase 2)
- DUOXA2 (dual oxidase maturation factor 2)
- EBF2 (EBF transcription factor 2)
- EMX1 (empty spiracles homeobox 1)
- FOXD3 (forkhead box D3)
- HES7 (hes family bHLH transcription factor 7)
- HS3ST3B1 (heparan sulfate-glucosamine 3-sulfotransferase 3B1)
- IGF2BP1 (insulin like growth factor 2 mRNA binding protein 1)
- KCNC3 (potassium voltage-gated channel subfamily C member 3)
- KLF14 (KLF transcription factor 14)
- KLHL35 (kelch like family member 35)
- LGR5 (leucine rich repeat containing G protein-coupled receptor 5)
- LHX2 (LIM homeobox 2)
- LRIF1 (ligand dependent nuclear receptor interacting factor 1)
- MIR196A1 (microRNA 196a-1)
- MIR379 (microRNA 379)
- NKX6-1 (NK6 homeobox 1)
- NR2E1 (nuclear receptor subfamily 2 group E member 1)
- NRXN1 (neurexin 1)
- OSR2 (odd-skipped related transciption factor 2)
- PAX5 (paired box 5)
- PRDM13 (PR/SET domain 13)
- PROX1 (prospero homeobox 1)
- RANBP17 (RAN binding protein 17)
- RNGTT (RNA guanylyltransferase and 5'-phosphatase)
- SNRPF (small nuclear ribonucleoprotein polypeptide F)
- SNX16 (sorting nexin 16)
- SPATA6 (spermatogenesis associated 6)
- TBX20 (T-box transcription factor 20)
- THEM4 (thioesterase superfamily member 4)
- TPTE (transmembrane phosphatase with tensin homology)
- TPTE2 (transmembrane phosphoinositide 3-phosphatase and tensin homolog 2)
- TRIM36 (tripartite motif containing 36)
- WNT1 (Wnt family member 1)
